PMC8232699-pharmaceutics-13-00885.nxml--EPHB1 EPHB1
Homo sapiens, Enrichr library Rummagene kinases

Study: PMC8232699
Set type: gene sets mined from supplementary tables of open-access papers
Resource: https://rummagene.com/

Genes (35):
- ADGRA2 (adhesion G protein-coupled receptor A2)
- AMER1 (APC membrane recruitment protein 1)
- BRIP1 (BRCA1 interacting DNA helicase 1)
- EPHB4 (EPH receptor B4)
- EPHB6 (EPH receptor B6)
- ERCC1 (ERCC excision repair 1, endonuclease non-catalytic subunit)
- ERCC3 (ERCC excision repair 3, TFIIH core complex helicase subunit)
- ERCC4 (ERCC excision repair 4, endonuclease catalytic subunit)
- ERCC5 (ERCC excision repair 5, endonuclease)
- ERG (ETS transcription factor ERG)
- ETS1 (ETS proto-oncogene 1, transcription factor)
- ETV1 (ETS variant transcription factor 1)
- ETV4 (ETS variant transcription factor 4)
- EXT1 (exostosin glycosyltransferase 1)
- EXT2 (exostosin glycosyltransferase 2)
- FANCC (FA complementation group C)
- FANCF (FA complementation group F)
- FANCG (FA complementation group G)
- FAS (Fas cell surface death receptor)
- FH (fumarate hydratase)
- FLCN (folliculin)
- FLT1 (fms related receptor tyrosine kinase 1)
- FLT4 (fms related receptor tyrosine kinase 4)
- FN1 (fibronectin 1)
- FOXL2 (forkhead box L2)
- FOXO1 (forkhead box O1)
- FOXO3 (forkhead box O3)
- FOXP1 (forkhead box P1)
- FOXP4 (forkhead box P4)
- FZR1 (fizzy and cell division cycle 20 related 1)
- G6PD (glucose-6-phosphate dehydrogenase)
- GATA1 (GATA binding protein 1)
- GATA2 (GATA binding protein 2)
- GATA3 (GATA binding protein 3)
- GDNF (glial cell derived neurotrophic factor)
